POP1
Homo sapiens, Enrichr library huMAP

Set type: proteins that physically interact with the named protein or belong to its complex
Resource: http://proteincomplexes.org/

Genes (81):
- BMS1 (BMS1 ribosome biogenesis factor)
- BRIX1 (biogenesis of ribosomes BRX1)
- C1orf35 (chromosome 1 open reading frame 35)
- CCDC137 (coiled-coil domain containing 137)
- DDX18 (DEAD-box helicase 18)
- DDX21 (DExD-box helicase 21)
- DDX24 (DEAD-box helicase 24)
- DDX27 (DEAD-box helicase 27)
- DDX31 (DEAD-box helicase 31)
- DDX56 (DEAD-box helicase 56)
- DHX30 (DExH-box helicase 30)
- DHX57 (DExH-box helicase 57)
- DKC1 (dyskerin pseudouridine synthase 1)
- EBNA1BP2 (EBNA1 binding protein 2)
- FTSJ3 (FtsJ RNA 2'-O-methyltransferase 3)
- GAR1 (GAR1 ribonucleoprotein)
- GLYR1 (glyoxylate reductase 1 homolog)
- GNL3 (G protein nucleolar 3)
- GTPBP4 (GTP binding protein 4)
- GZF1 (GDNF inducible zinc finger protein 1)
- HERC5 (HECT and RLD domain containing E3 ubiquitin protein ligase 5)
- IGF2BP3 (insulin like growth factor 2 mRNA binding protein 3)
- IMP3 (IMP U3 small nucleolar ribonucleoprotein 3)
- IMP4 (IMP U3 small nucleolar ribonucleoprotein 4)
- KRI1 (KRI1 homolog)
- LARP1 (La ribonucleoprotein 1, translational regulator)
- LARP7 (La ribonucleoprotein 7, transcriptional regulator)
- LIN28B (lin-28 RNA binding posttranscriptional regulator B)
- LLPH (LLP homolog, long-term synaptic facilitation factor)
- LYAR (Ly1 antibody reactive)
- MOV10 (Mov10 RNA helicase)
- MPHOSPH10 (M-phase phosphoprotein 10)
- MRPS22 (mitochondrial ribosomal protein S22)
- MRPS26 (mitochondrial ribosomal protein S26)
- MRTO4 (MRT4 homolog, ribosome maturation factor)
- MYBBP1A (MYB binding protein 1a)
- NIP7 (nucleolar pre-rRNA processing protein NIP7)
- NKRF (NFKB repressing factor)
- NOC3L (NOC3 like DNA replication regulator)
- NOL12 (nucleolar protein 12)
- NOP16 (NOP16 nucleolar protein)
- NOP53 (NOP53 ribosome biogenesis factor)
- NOP56 (NOP56 ribonucleoprotein)
- NSA2 (NSA2 ribosome biogenesis factor)
- NSD2 (nuclear receptor binding SET domain protein 2)
- PES1 (pescadillo ribosomal biogenesis factor 1)
- PURA (purine rich element binding protein A)
- RBM19 (RNA binding motif protein 19)
- RBM28 (RNA binding motif protein 28)
- REXO4 (RNA exonuclease 4)
- RIOX2 (ribosomal oxygenase 2)
- RPF2 (ribosome production factor 2 homolog)
- RPL15 (ribosomal protein L15)
- RPL17 (ribosomal protein L17)
- RPL26 (ribosomal protein L26)
- RPL26L1 (ribosomal protein L26 like 1)
- RPL36A (ribosomal protein L36a)
- RPL7L1 (ribosomal protein L7 like 1)
- RPS13 (ribosomal protein S13)
- RPS24 (ribosomal protein S24)
- RPS5 (ribosomal protein S5)
- RRP8 (ribosomal RNA processing 8)
- RRP9 (ribosomal RNA processing 9, U3 small nucleolar RNA binding protein)
- RRS1 (regulator of ribosome synthesis 1)
- SF3B2 (splicing factor 3b subunit 2)
- STAU2 (staufen double-stranded RNA binding protein 2)
- SURF6 (surfeit 6)
- TENT4B (terminal nucleotidyltransferase 4B)
- TSR1 (TSR1 ribosome maturation factor)
- TTF1 (transcription termination factor 1)
- UPF1 (UPF1 RNA helicase and ATPase)
- XRN2 (5'-3' exoribonuclease 2)
- YTHDC2 (YTH N6-methyladenosine RNA binding protein C2)
- ZC3H8 (zinc finger CCCH-type containing 8)
- ZC3HAV1 (zinc finger CCCH-type containing, antiviral 1)
- ZCCHC3 (zinc finger CCHC-type containing 3)
- ZNF512 (zinc finger protein 512)
- ZNF574 (zinc finger protein 574)
- ZNF629 (zinc finger protein 629)
- ZNF770 (zinc finger protein 770)
- ZNF771 (zinc finger protein 771)
